GO term: glutathione binding
Species: Rattus norvegicus
Database: Gene Ontology annotations
Description: Binding to glutathione; a tripeptide composed of the three amino acids cysteine, glutamic acid and glycine.
Identifier: GO:0043295
Parent terms: is a anion binding; is a modified amino acid binding; is a oligopeptide binding; is a sulfur compound binding
Aspect: molecular function
Evidence codes: IDA direct assay; IEA electronic annotation; ISO sequence orthology; ISS sequence or structural similarity

Genes annotated directly (15):
- Gsta2 (glutathione S-transferase alpha 2): enables, IDA PMID:10751412; IDA PMID:15152091; IDA PMID:17112229
- Gstm4 (glutathione S-transferase mu 4): enables, IEA; ISO
- Lancl1 (LanC like glutathione S-transferase 1): enables, ISS; ISO
- Gstm2 (glutathione S-transferase mu 2): enables, IDA PMID:17112229; IEA; ISO
- Gstm1 (glutathione S-transferase mu 1): enables, IDA PMID:17112229; IEA; ISO
- Ptges (prostaglandin E synthase): enables, ISO
- Mmachc (metabolism of cobalamin associated C): enables, ISO
- Mgst2 (microsomal glutathione S-transferase 2): enables, IEA; ISO
- Gsta1 (glutathione S-transferase alpha 1): enables, IDA PMID:17112229
- Gsta5 (glutathione S-transferase alpha 5): enables, IDA PMID:17112229
- Gsr (glutathione-disulfide reductase): enables, IDA PMID:237922
- Gstm5 (glutathione S-transferase, mu 5): enables, IEA; ISO
- Ltc4s (leukotriene C4 synthase): enables, IDA PMID:18440824
- Mgst1 (microsomal glutathione S-transferase 1): enables, IDA PMID:16806268
- Gss (glutathione synthetase): enables, IDA PMID:10964706; ISS; ISO

Genes annotated directly: enables, IEA (4):
Gstm3, Gstm5l, Gstm6, Gstm7
